SNU475
Homo sapiens, Harmonizome dataset CCLE Cell Line Gene Expression Profiles

Set type: cell line
Association: gene-cell line associations by differential expression of gene across cell lines
Measurement: gene expression by microarray

High expression (205):
ATP6V1G3, GBP1P1, CLCF1, PPP1CA, POLD4, LOC100505685, EPHX1, RPS6KB2, TAP2, ZNF417, CLUL1, FAM13C, ACTG2, ILDR2, CORO6, KRTAP9-9, RAB18, CORO1B, RIT1, GBP1, BROX, TCIRG1, TRIM54, FAM182B, WDR25,
EZHIP, IFNG, SOX18, ADORA1, FMN2, ADD1, SHISA4, CH25H, RANBP3L, PPP6R3, CARMN, ANKRD52, GBP5, MYBPH, HSD17B6, ASB5, LOC441601, RDX, ANKRD13D, BTN2A1, DIPK1A, C11orf24, AIP, ATXN1, CRISPLD1,
ADGB, CDK18, IRF1, KIAA0232, TAP1, SLC30A8, ACTC1, PTGDR, CAPZB, PLXND1, PSMB9, FTL, S100A3, IL18BP, TNFRSF9, LINC00540, WHR1, ROCK2, PLXDC1, ZBTB18, RAD9A, ITGB1BP2, KMT5B, NOL4L, ARHGEF17,
FMO6P, GSDMC, EDIL3, C2, DIRC3, IDO1, AGTR1, CCDC7, ACTA2, PLN, TEX11, CNN1, MSC, FBXO30, RNF4, BTN3A3, TRPC4, ZFAND3, NDUFS8, GPR158, GIP, SLCO2B1, PLCZ1, HACD1, WDR1,
COL3A1, NDUFV1, TAB2, DENND5B, CETP, GPR20, PFKP, RASSF4, SLC25A2, STAT1, FOXS1, JPH2, PCDHGB5, PDIA3, SPACA6, TAC1, SAGE1, YME1L1, SRXN1, SLC12A8, BMF, SPATA4, GSTP1, ALG10, COLEC12,
ERCC2, C1S, FLNA, COA6, PGD, TRPA1, C4orf54, HSPB3, LRCH2, CFI, CDC123, FMO3, ST3GAL2, NQO1, MMRN2, EYA4, PODNL1, MYOCD, SBSPON, AKR1B10, CFH, SPTA1, BHMT2, UNC45B, SLC38A4,
WNT6, NACC2, MKX, RPS6KC1, MYH8, LMOD1, KIN, HMCN1, KCNE4, MAPRE1, ATP2A2, TSHZ2, SPPL2A, CDK2AP2, WARS1, TRDMT1, ACOT13, VAMP5, PRL, CPB1, TFE3, CHI3L1, IL17B, ELMO2, TCEA2,
CILP, BATF2, SLC39A7, ARCN1, G6PD, KATNAL1, IRAG1, DNM3, EDNRA, SLC39A12, PITX2, TBCEL, POPDC1, ACKR3, NPY6RP, PSMB8, RSPO3, TYRP1, SULT1A2, C5orf58, ZBTB22, OSGIN1, CDC73, ARPC5, PDLIM7,
ALX1, LHX8, MAGEB6, UTRN, BTN3A2

Low expression (504):
PCDHAC2, KLF17, SPN, AXIN1, ANKRD65, TRBC2, INHA, LOC100506679, DEFB123, INSYN2A, ASPRV1, KCNC3, DGCR5, RGMA, SMTNL1, ERN1, PLIN4, ZC3H11D, TFCP2, PPIL6, CST11, PLA2G2D, LOC339685, TDRD9, MMP26,
MMD2, SMCP, TRAV8-3, OXER1, KCNN1, MMP8, CD300LB, RPL10, HSF5, TSPEAR-AS2, KLK10, APRG1, PP14571, SPINK6, ESPNL, PIANP, PINX1, CTSE, CACNG7, RBP3, MPV17L, C19orf73, CBY2, WNT9B, POU5F2,
GAL3ST3, CIMAP3, CHADL, GPC3, AMBRA1, SPATA3, IQCF5, IQCF6, LOC440117, PPP1R14D, LRRC37A5P, LRRC36, TMEM225, IGLON5, SPATA31E1, APOA4, ANKRD45, ZNF563, ZNF263, CCDC40, ABCC11, PAPPA2, IL3, TTBK1, CCNJ,
TTC17, CDSN, RAX2, LOC100506319, KIF25, VASH1, PDE6B, FCRL2, TSPAN31, ANKUB1, NXPE4, KLK3, HSPB6, ITGA9, LYZ, SNU13, SRRM3, MEI1, CALHM4, TNFRSF8, FLJ40288, OSBP2, GPR50, RHAG, ERICH4,
CCDC63, PTPN18, NUBP2, DNM1P46, SRCIN1, HAS1, WFDC8, LOC93432, TNFRSF13C, RUBCN, APOL5, RAB40A, GUCA2A, C10orf67, KRT17, REG1A, LINC01561, GUCA1A, RPRD1A, TRAPPC9, ADGRG3, SLC13A5, RHO, MAPK11, CACNB1,
MREG, TMEM239, PDE4C, KIAA1328, LST1, DNASE1L1, IGSF9, DNAH11, KRT14, IGHD, NFATC4, CAMKV, CIRBP-AS1, API5, UCMA, MMP9, LOC100507330, CNGA4, ANO2, IGLV2-14, PLA2G3, RTP3, CCL25, ZAN, ZNF783,
RXFP2, ART5, SH2D1B, ANKRD19P, BEST4, PAX5, SEMA5B, RHPN1, WNT8A, HCRTR1, COL18A1-AS1, CLDN19, RPL27A, PDGFB, OR7C2, NEXMIF, CYP4B1, SEPTIN4, NCR2, SEMA7A, AZU1, TLR5, NEURL1, KCNIP4, ZNF461,
LOC100505978, SRARP, IGHV1-46, SUGT1P1, DCT, LRRC4, ANKRD28, SYN3, EPHA10, NRL, LARGE2, GGA1, OR8D1, OR3A3, LY86, SH2D1A, KCNJ13, GALNT9, BDH1, ACSS1, GAL3ST2, LOC554206, CHRDL2, WSCD1, ADORA3,
KCP, MTHFD2, TAS2R4, LOC285889, NXNL2, JPH4, LINC00163, IMMP2L, DNAJC19, PLCXD2, PRSS27, APOBEC1, TM6SF2, EPHB1, DAB1, PRELP, HRK, PCDHB17P, LMTK3, CCDC197, MYEOV, SSTR3, TMCO5A, LTF, PLA2G10,
TBL1X, DNAI7, GLP1R, DRC11, GPR68, SCARA5, ABCG8, GZMH, PCDH12, ARMC2, OR10A3, SIGLEC11, TMEM163, TAL1, CLBA1, LMTK1, GRIA4, RFPL3S, WWTR1-AS1, SPOCK3, FCN2, LRBA, MYO3B, LOC100130502, GCGR,
PIP, LOC151121, TDRG1, ZNF254, COX6A2, CCL27, GTSE1-DT, SPINK4, GZMA, KCTD16, RASGEF1B, MUC17, F12, XPNPEP3, NTN3, LOC100505920, DCC, LOC100507006, KIR2DS4, VSX1, SDK2, SLAMF1, MYCBPAP, HAPLN2, RP1L1,
SALL3, PRAC1, CD8A, CHCT1, LDHD, ALKBH3, FGF12, FBXO45, ZNF48, CCDC60, AQP2, GUCA2B, CTCFL, INPP5B, WIPI2, ITGAL, ALLC, POU2AF2, OR5P3, CDH8, PNMA8B, LOC143188, KCNC4, RTL9, IFNL1,
NCAPH2, NKG7, LOC100507140, EFCAB6, SIPA1L3, LOC100130872, DYDC1, LINC02875, DNAJA3, SH2D6, IGLV4-3, KRTAP7-1, ERVV-1, SLC5A5, BPIFB2, CDKL5, SLIT1, MS4A3, PTGDR2, MAT1A, DSCAML1, GIGYF1, SLC26A8, ACOT11, B4GALNT3,
B4GALNT2, LAPTM5, CSMD3, TRAV17, RXRG, CRH, RASIP1, ACHE, TMEM86A, FERD3L, PATE1, PAX4, NEUROG3, C16orf89, ODF4, SYN1, POMC, P2RX7, ADH6, LOC388780, NFAM1, GGT6, ZNF671, SLC33A2, EIF5A2,
HARBI1, ATP2A1, GLUD2, LOC100506354, ANGPT4, TAB1, CFAP276, DUOXA1, SPRN, SLC39A5, LINC02210, ZNF554, GARIN4, LRFN4, PHF7, GNRH2, LOC100506974, MYBPC3, AMER3, TMOD4, DNAH7, DPPA2, MYH15, FCGR2B, RLN3,
GATA1, MYH7B, HNF4A, GAD2, FTCD, ZNF747, KCNA2, CYP2B7P, PZP, SLC7A9, RASL12, ANKRD33, PDSS2, GCDH, LOC100128239, COX11, PIN1P1, PEX16, HHATL, ZIM2, ZSCAN32, CYP4F22, EPHA8, KNDC1, NEUROD2,
AGRP, TMPRSS13, ZC3H13, LOC100652972, GRIN2B, DGKZ, H1-5, PROZ, LOC100505658, ANKS4B, PNPLA7, CLCNKB, TNS4, SIRT6, EIF2B5, NTN5, SEMA4A, LTBP4, NSMCE1, LOC100507513, C1QTNF1, TMEM176A, SCGB1A1, MYO7A, MORN3,
PHYHD1, CHRNA3, SLC16A11, WDR53, HCG26, LY6G6F, PTK6, MYCL, KLK4, MRNIP, NRXN3, SLC6A18, DRD2, TREM2, ANGPTL8, SCN10A, AGR3, CCDC174, CXCR1, DUSP7, ADAM1A, TEX35, LIN52, STAP1, STUM,
FBXW4, HHLA1, KIF5A, HPGDS, PAQR4, CEACAM3, ANKRD24, STAB2, GIMAP1, NHLRC4, PILRA, PRDM8, SPINT3, MUC2, LOC648987, TSSK4, NPHS2, TEX44, BANF2, BPIFC, NPY2R, B3GALT1, GARIN5A, DNALI1, TRIM7,
TJP3, B4GALNT4, LOC145837, HBG2, PLXNB1, COLQ, SH3PXD2A, C16orf54, KLF8, CST7, ZNF497, GJB3, BPESC1, LRRC55, GRM4, CLEC3B, JAK3, SLITRK6, LOC100289495, HAR1A, WDFY4, H3C11, ACVR2B, GALNTL5, FAM90A1,
FAM151A, ISM1, TTTY15, COX19
